Drug targets in DrugBank (Homo sapiens), target genes, then the drug

PDCD1: Dostarlimab
PDCD1, CD274: Durvalumab
PDCD1: Geptanolimab
PDCD1: MEDI0680
PDCD1, CD274: Nivolumab
PDCD1, CD274: Pembrolizumab
PDCD1: Prolgolimab
PDCD1: Retifanlimab
PDCD1: Sintilimab
PDCD1: Spartalizumab
PDCD1: Tislelizumab
PDCD1: Toripalimab
PDCD6, S100B, FBN2, CALR3, FBN3, SPARC, PEF1, NRXN1, CIB2, CIB1, SRI, CALB2, S100A16, NCS1, CHP1, CADPS2, GCA, CADPS, RGN, CASQ2, S100A6, NUCB1, CASQ1, TPT1, CAPS, NUCB2, CALM1, CASR, S100A13, CANX, CALM3, CALR, CALM2: Calcium Phosphate
PDCD6, S100B, FBN2, CALR3, FBN3, SPARC, PEF1, NRXN1, CIB2, CIB1, SRI, CALB2, S100A16, NCS1, CHP1, CADPS2, GCA, CADPS, RGN, CASQ2, S100A6, NUCB1, CASQ1, TPT1, CAPS, NUCB2, CALM1, CASR, S100A13, CANX, CALM3, CALR, CALM2: Calcium citrate
PDCD6, S100B, FBN2, CALR3, FBN3, SPARC, PEF1, NRXN1, CIB2, CIB1, SRI, CALB2, S100A16, NCS1, CHP1, CADPS2, GCA, CADPS, RGN, CASQ2, S100A6, NUCB1, CASQ1, TPT1, CAPS, NUCB2, CALM1, CASR, S100A13, CANX, CALM3, CALR, CALM2: Calcium phosphate dihydrate
PDE10A: 2-({4-[4-(pyridin-4-ylmethyl)-1H-pyrazol-3-yl]phenoxy}methyl)quinoline
PDE10A: 2-{[4-(4-pyridin-4-yl-1H-pyrazol-3-yl)phenoxy]methyl}quinoline
PDE10A: 4,5-bis(4-methoxyphenyl)-2-thiophen-2-yl-1H-imidazole
PDE10A: 6,7-DIMETHOXY-4-[(3R)-3-(2-NAPHTHYLOXY)PYRROLIDIN-1-YL]QUINAZOLINE
PDE10A: Balipodect
PDE10A: Mardepodect
PDE10A: PQ-10
PDE2A: ND7001
PDE3A: Anagrelide
PDE3A: Cilostazol
PDE3A: Enoximone
PDE3A: Milrinone
PDE3B: 6-(4-{[2-(3-iodobenzyl)-3-oxocyclohex-1-en-1-yl]amino}phenyl)-5-methyl-4,5-dihydropyridazin-3(2H)-one
PDE3B: Hg9a-9, Nonanoyl-N-Hydroxyethylglucamide
PDE4, CDK6, CDK4: Apremilast
PDE4A, CACNA1C: Drotaverine
PDE4A, PDE3A: Ensifentrine
PDE4A: GSK-256066
PDE4A: Propentofylline
PDE4A: Roflumilast
PDE4A, PDE10A, PDE2A, PDE3A: Tofisopam
PDE4B, PDE4D, PDE4A: (R)-Rolipram
PDE4B, PDE4D, PDE4A: (S)-Rolipram
PDE4B: 1-(2-Chlorophenyl)-3,5-Dimethyl-1h-Pyrazole-4-Carboxylic Acid Ethyl Ester
PDE4B: 1-ethyl-N-(phenylmethyl)-4-(tetrahydro-2H-pyran-4-ylamino)-1H-pyrazolo[3,4-b]pyridine-5-carboxamide
